# PAIP2

Organism: Homo sapiens
Source: miEAA, miRTarBase mature

microRNAs (20):
- hsa-miR-128-3p
- hsa-miR-187-5p
- hsa-miR-195-3p
- hsa-miR-216a-3p
- hsa-miR-218-5p
- hsa-miR-221-3p
- hsa-miR-222-3p
- hsa-miR-27a-3p
- hsa-miR-27b-3p
- hsa-miR-30a-3p
- hsa-miR-3190-3p
- hsa-miR-3681-3p
- hsa-miR-3911
- hsa-miR-4297
- hsa-miR-4302
- hsa-miR-5093
- hsa-miR-513a-5p
- hsa-miR-548v
- hsa-miR-5581-5p
- hsa-miR-6833-5p
